Disease: Edentulous Mouth
Species: Rattus norvegicus
Database: Rat Genome Database disease ontology annotations
Description: Total lack of teeth through disease or extraction.
Identifier: DOID:9007083
Synonyms: edentulous mouths; toothless mouth
Parent terms: is a tooth disease; is a mouth disease
Evidence codes: IAGP association of genotype and phenotype

Genes annotated directly (2):
- Csf1 (colony stimulating factor 1): IAGP PMID:12379742
- Csf1<tl>: IAGP PMID:12379742
